LiuR iModulon
Pseudomonas aeruginosa PAO1, iModulonDB, dataset precise364

Regulator: PrpR or LiuR
Function: Homogentisate pathway
Category: Amino Acid and Nucleotide Biosynthesis
Overlap with the known regulon: precision 50%, recall 92%
Method: independent component analysis of an RNA expression compendium
Expression variance explained: 0.60%

Member genes:
- PA0793: hypothetical protein [Function unknown]
- PA0794: aconitate hydratase [Energy production and conversion]
- prpC (PA0795): methylcitrate synthase [Energy production and conversion]
- prpB (PA0796): 2-methylisocitrate lyase [Carbohydrate transport and metabolism]
- PA0797: transcriptional regulator [Transcription]
- dhcA (PA1999): dehydrocarnitine CoA transferase subunit A [Lipid transport and metabolism]
- dhcB (PA2000): dehydrocarnitine CoA transferase subunit B [Lipid transport and metabolism]
- liuE (PA2011): 3-hydroxy-3-isohexenylglutaryl-CoA/hydroxy-methylglutaryl-CoA lyase [Amino acid transport and metabolism]
- liuD (PA2012): methylcrotonyl-CoA carboxylase subunit alpha [Lipid transport and metabolism]
- liuC (PA2013): gamma-carboxygeranoyl-CoA hydratase [Lipid transport and metabolism]
- liuB (PA2014): methylcrotonyl-CoA carboxylase subunit beta [Lipid transport and metabolism]
- liuA (PA2015): isovaleryl-CoA dehydrogenase [Lipid transport and metabolism]
- liuR (PA2016): liu genes regulator [Transcription]
- bkdA1 (PA2247): 2-oxoisovalerate dehydrogenase subunit alpha [Energy production and conversion]
- bkdA2 (PA2248): 2-oxoisovalerate dehydrogenase subunit beta [Energy production and conversion]
- bkdB (PA2249): branched-chain alpha-keto acid dehydrogenase complex lipoamide acyltransferase [Energy production and conversion]
- lpdV (PA2250): branched-chain alpha-keto acid dehydrogenase complex dihydrolipoyl dehydrogenase [Energy production and conversion]
- PA2552: acyl-CoA dehydrogenase [Lipid transport and metabolism]
- PA2553: acyl-CoA thiolase [Lipid transport and metabolism]
- PA2554: short-chain dehydrogenase [Lipid transport and metabolism]
- PA2555: AMP-binding protein [Lipid transport and metabolism]
- PA2557: AMP-binding protein [Lipid transport and metabolism]
- PA3119: hypothetical protein [Secondary metabolites biosynthesis, transport, and catabolism]
- leuD (PA3120): isopropylmalate isomerase small subunit [Amino acid transport and metabolism]
